# SPNS2

Organism: Homo sapiens
Source: miEAA, NPInter mature

microRNAs (41):
- hsa-miR-578
- hsa-miR-370-3p
- hsa-miR-661
- hsa-miR-579-3p
- hsa-miR-631
- hsa-miR-552-3p
- hsa-miR-9-5p
- hsa-miR-759
- hsa-miR-629-3p
- hsa-miR-296-3p
- hsa-miR-34a-3p
- hsa-miR-129-2-3p
- hsa-miR-299-3p
- hsa-miR-664a-3p
- hsa-miR-1207-3p
- hsa-miR-491-3p
- hsa-miR-4291
- hsa-miR-4267
- hsa-miR-196a-3p
- hsa-miR-492
- hsa-miR-125a-3p
- hsa-miR-139-3p
- hsa-miR-499a-3p
- hsa-miR-1252-5p
- hsa-miR-3121-3p
- hsa-miR-138-2-3p
- hsa-miR-3151-5p
- hsa-miR-570-3p
- hsa-miR-485-3p
- hsa-miR-659-3p
- hsa-miR-497-3p
- hsa-miR-607
- hsa-miR-3184-5p
- hsa-miR-6884-5p
- hsa-miR-22-3p
- hsa-miR-1294
- hsa-miR-493-3p
- hsa-miR-205-3p
- hsa-miR-646
- hsa-miR-650
- hsa-miR-3119
